microRNA set: ubiquitin modification-dependent histone binding (GO:0061649)
Species: Mus musculus
Database: miEAA, GO Annotations indirect mature

microRNAs (20):
- mmu-miR-136-5p
- mmu-miR-149-5p
- mmu-miR-155-5p
- mmu-miR-1843a-5p
- mmu-miR-188-5p
- mmu-miR-204-5p
- mmu-miR-211-5p
- mmu-miR-223-3p
- mmu-miR-26a-5p
- mmu-miR-297a-5p
- mmu-miR-3068-5p
- mmu-miR-3074-2-3p
- mmu-miR-337-3p
- mmu-miR-425-5p
- mmu-miR-466d-5p
- mmu-miR-466i-5p
- mmu-miR-466k
- mmu-miR-466l-5p
- mmu-miR-541-5p
- mmu-miR-693-3p
